Cyclobacterium marinum DSM 745: curated Gene Ontology annotations
Source: UniProt-GOA
Evidence codes: EXP inferred from experiment

homoserine O-acetyltransferase activity (molecular function, GO:0004414)
- metXA (Homoserine O-acetyltransferase): enables, EXP PMID:28581482
